Organism: Homo sapiens
Source: miEAA, NPInter mature

microRNAs (6):
hsa-miR-103a-2-5p, hsa-miR-185-3p, hsa-miR-423-5p, hsa-miR-4306, hsa-miR-4458, hsa-miR-4644

microRNA set: SCARNA6
